Cell type: Proximal tubule cells, Kidney
Species: Homo sapiens
Database: ScType database
Tissue: Kidney

Expressed markers (21):
- AGXT2 (alanine--glyoxylate aminotransferase 2)
- ATP1B1 (ATPase Na+/K+ transporting subunit beta 1)
- CDKN3 (cyclin dependent kinase inhibitor 3)
- CRYL1 (crystallin lambda 1)
- CUBN (cubilin)
- CYP2E1 (cytochrome P450 family 2 subfamily E member 1)
- FXYD2 (FXYD domain containing ion transport regulator 2)
- GLYAT (glycine-N-acyltransferase)
- GSTA2 (glutathione S-transferase alpha 2)
- HGD (homogentisate 1,2-dioxygenase)
- HNF4A (hepatocyte nuclear factor 4 alpha)
- LRP2 (LDL receptor related protein 2)
- NAPSA (napsin A aspartic peptidase)
- PDZK1 (PDZ domain containing 1)
- POU3F3 (POU class 3 homeobox 3)
- SLC17A3 (solute carrier family 17 member 3)
- SLC3A1 (solute carrier family 3 member 1)
- SLC7A13 (solute carrier family 7 member 13)
- SOD3 (superoxide dismutase 3)
- SORD (sorbitol dehydrogenase)
- UPB1 (beta-ureidopropionase 1)
